Gene set: PMC10142331__F1
Species: Homo sapiens
Database: Harmonizome dataset PFOCR Pathway Figure Associations 2024
Description: Mechanisms by which SFTS inhibits key immune signalling pathways and promotes inflammation (Pathway Figure Optical Character Recognition, )
Study: PMC10142331
Link: https://pfocr.wikipathways.org/figures/PMC10142331__F1.html
Set type: pathway
Association: protein-pathway associations extracted from figures in published literature
Measurement: association by literature curation

Genes (9):
- BAX (BCL2 associated X, apoptosis regulator)
- IRF3 (interferon regulatory factor 3)
- IRF7 (interferon regulatory factor 7)
- IRF9 (interferon regulatory factor 9)
- MAVS (mitochondrial antiviral signaling protein)
- NLRP3 (NLR family pyrin domain containing 3)
- STAT2 (signal transducer and activator of transcription 2)
- TRIM21 (tripartite motif containing 21)
- TRIM25 (tripartite motif containing 25)
